mismatch repair (GO:0006298)
Saccharomyces cerevisiae, YeastEnrichr library GO Biological Process 2018

Set type: genes annotated to a Gene Ontology biological process

Genes (25):
DPB11, MSH2, MSH1, RFC4, MLH2, MSH6, EXO1, RFC1, MSH3, MLH1, RAD34, PMS1, MSH5, RAD4, POL32, POL31, MLH3, HSM3, DIN7, NHP6A, POL30, RNH201, MSH4, RFC3, RFC2
